# lonafarnib

Organism: Homo sapiens
Source: DrugCentral

Targets (5):
- FNTA (farnesyltransferase, CAAX box, subunit alpha): inhibitor; mechanism of action; pIC50 8.72; enzyme
- FNTB (farnesyltransferase, CAAX box, subunit beta): inhibitor; mechanism of action; pIC50 8.72; enzyme
- HRAS (HRas proto-oncogene, GTPase): inhibitor; pIC50 8.72; cytosolic other
- KRAS (KRas proto-oncogene, GTPase): inhibitor; pIC50 8.28; enzyme
- NRAS (NRAS proto-oncogene, GTPase): inhibitor; pIC50 8.55; enzyme
